# eating disorder

Organism: Homo sapiens
Source: DISEASES (Jensen lab), experiments channel; confidence from 1 to 5

A disease of mental health that is characterized by abnormal eating habits that may involve either insufficient or excessive food intake to the detriment of an individual's physical and emotional health.

Genes annotated directly (3):
- ARHGAP8 (Rho GTPase activating protein 8): confidence 1, TIGA
- PHF21B (PHD finger protein 21B): confidence 1, TIGA
- PRR5 (proline rich 5): confidence 1, TIGA

Identifier: DOID:8670
Synonyms: appetite disorder; appetite disorders; Eating Disorders; Feeding and Eating Disorders; feeding disorder; feeding disorders
Parent terms: is a disease of mental health
